# PMC6103977-12864 2018 4982 MOESM3 ESM.xlsx-TableS5 Proteins Netw UP S1 bb-Unnamed 8

Organism: Homo sapiens
Source: Enrichr library Rummagene signatures
Set type: gene sets mined from supplementary tables of open-access papers
Resource: https://rummagene.com/

Labelled up (36):
RPS6, WDR1, RPS26, ENTPD2, SEC31A, AKR7L, GFPT1, CCT3, RPLP0, RPLP2, CLU, RPS5, AKR7A2, NARS1, RPLP0P6, CAPN1, PFN1, GLIPR2, PDCD6IP, IGLL5, EHD1, RPL30, PSMA2, IGLL1, EEF1A1P5,
ANXA6, SEC13, EEF1A1, HSPA5, SYNCRIP, VCP, HSPA8, EIF3D, UPK3BL1, RPS26P11, AKR7A3

Study: PMC6103977
